# regulation of granulocyte chemotaxis (GO:0071622)

Organism: Homo sapiens
Source: miEAA, GO Annotations indirect mature

microRNAs (8):
- hsa-miR-6778-3p
- hsa-miR-6719-3p
- hsa-miR-562
- hsa-miR-323a-3p
- hsa-miR-145-5p
- hsa-miR-150-5p
- hsa-miR-5697
- hsa-miR-6814-5p
